Transcription factor: CHAMP1 (chromosome alignment maintaining phosphoprotein 1)
Species: Homo sapiens
Database: ChEA3 tissue library, innate immunity
Content: genes co-expressed with the factor in samples of this tissue

Co-expressed genes (300):
MDC1, HNRNPUL1, SMARCC1, LARP1, SIN3A, SSRP1, PABPC1, DROSHA, HNRNPD, POM121C, ARID1A, CTCF, CSNK2A1, NSD2, GSE1, SUPT16H, HNRNPU, ADNP, POGZ, XPOT, ILF3, ZNF512B, IPO9, SMARCA4, RPL7L1,
TNPO2, HNRNPA1, HNRNPR, TOPBP1, SMC1A, PM20D2, TCERG1, HMGXB4, NPEPPS, BAZ1B, HMGB1, HNRNPA3, PAICS, KPNB1, U2SURP, ZBTB12, PUM2, NONO, ACACA, SETD5, ODF2, RAD21, TERF2, CCNI, SRRM1,
GTF2I, PKP4, PCBP2, IREB2, SNRNP200, CHD4, LRP8, IPO5, USP13, DDX42, MBTD1, DENR, SDK2, DCAF7, SRSF1, CKAP5, MTA1, AKAP11, TSLIG3B, CIT, TPR, FBXW8, HP1BP3, SOX12, HDAC2,
PRKDC, PPP2R5E, CNOT6, PTMA, RCCD1, GATAD2B, ELOVL6, U2AF2, PRRC2B, TNRC6A, TIAL1, CBX5, STAU2, HNRNPA2B1, ADGRA3, TOMM20, LUC7L2, POM121, CCP110, NF1, SERBP1, SEC63, STMN1, RPRD2, TCF3,
RERE, NUCKS1, MLEC, TOP2B, ANKRD17, TAF4, DHFR, CDH24, GTF3C4, PDS5B, GLRB, XPO1, C9orf40, PTPN11, WASF1, CENPV, ZKSCAN1, FBXO45, ANP32B, CBX3, HECTD4, YLPM1, PTGES3, CHD7, SMC2,
TAF6, NR2C2, EP400, PRRC2C, SMC4, EIF4ENIF1, KLHL4, AKAP1, SLC25A36, PSAT1, OBI1, RPRD1A, NKAIN2, SMARCC2, CAPRIN1, ACTG1, ZNF217, PFKM, CASC3, HAUS6, GPHN, ATXN7L3B, GPT2, RFC1, TARDBP,
R3HDM1, ZNF292, WDR82, RBM33, MBTPS1, PDXP, ZNF664, PPM1E, EIF4G2, DDX17, SACS, TCF20, RAPGEF5, INCENP, TFAP2A, SLC35E2B, RBM26, ANP32E, ANP32A, KIAA1143, SLC25A23, OXCT1, ATRNL1, UNC119B, AARS1,
ZNF445, UBAP2L, RAB40B, SMC3, GCSH, UBTF, PARP1, BPNT2, BOD1L1, DHX36, ANKRD11, TICRR, ZMYM4, SEPTIN2, PRICKLE1, PANK1, COPG2, KDM3B, EIF4B, SYNGAP1, UBFD1, KAT6B, EHMT2, MSI2, ARHGAP19,
AFF3, ZC3H13, RAC3, GPSM2, INSM1, LIX1L, UBE2O, UBE2K, ETV4, KCTD3, ANO4, CGREF1, PTPRS, LIG3, G3BP2, CDK2AP1, GNB1, ZNF770, SOCS7, THNSL1, TRRAP, UBN2, CEP78, USP1, NASP,
PCMTD2, GXYLT2, PPP3CB, CHML, PRKCI, EEF2, MATR3, AP2B1, TRIM24, PPM1G, PHF14, KLHL23, DAAM1, TNRC18, CEP97, ATXN2, DPY19L3, ZNHIT6, LANCL1, SET, PRRC2A, CMIP, SPEN, SKA2, CAND1,
KMT2A, CLASP1, EIF4G3, TPM2, EIF2AK1, SHISA7, ILDR2, HLTF, MSL1, CIZ1, ANKRD12, GNAS, KLHL13, ZBTB18, UBE3A, ADORA1, LRRC37BP1, EEF1G, SUDS3, CCDC14, ARHGEF7, NEDD1, NR2F2, AC011043.1, CBX2,
TMTC4, TERF2IP, ASNS, NAP1L1, SETD2, RHPN2, DIPK1C, RP4-657E11.10, SF3B2, CSPP1, KDM3A, PATZ1, YWHAZ, ABL1, DHX40, EPHB4, TM9SF3, NCOA6, ZMYM3, GMPS, EHBP1, PNN, TMEM231, MFAP3L, TCF12
